Set: cell-substrate junction assembly (GO:0007044)
Species: Caenorhabditis elegans
Database: WormEnrichr library Coexpression Predicted GO Biological Process 2018
Set type: genes predicted for the term from their co-expression with genes already linked to it

Genes (200):
wnk-1, let-413, atm-1, sfa-1, set-16, lit-1, syd-2, mtm-3, plx-1, alg-2, gei-4, mig-10, ver-3, ain-2, sptf-3, pkn-1, unc-53, cdc-25.2, lin-66, let-418, cbp-1, jmjd-3.1, sup-37, R09E10.5, lin-13,
egl-27, zfh-2, magi-1, efn-4, coh-1, zfp-1, pbrm-1, sca-1, spdl-1, dpy-22, unc-84, rga-4, ajm-1, sdn-1, plx-2, aat-3, ptrn-1, tlk-1, vps-15, lin-17, ssl-1, syg-1, sftb-1, mig-6, mel-28,
hecd-1, sup-26, unc-116, src-1, mcd-1, hbl-1, shn-1, zoo-1, lam-1, let-711, sma-9, gpb-1, lgl-1, lrp-2, atx-2, dgn-1, cand-1, gck-4, fzr-1, ldb-1, ccr-4, pha-4, col-99, tln-1, tam-1,
alg-1, cpt-1, prp-8, hpo-11, tol-1, apa-2, ebp-1, jac-1, dlg-1, sax-7, sma-1, sdc-3, clec-78, nurf-1, vav-1, rho-1, hmr-1, emb-9, epg-7, let-2, ntl-4, gex-2, scc-2, rbc-1, madd-2,
cdh-3, spc-1, atg-2, mel-11, lam-2, emb-5, unc-33, vab-1, cnt-2, unc-40, let-526, eef-1A.2, mep-1, dcp-66, cmtr-1, epi-1, sam-10, cdh-4, daf-3, let-765, trr-1, cst-2, pat-3, mrck-1, tftc-1,
npp-3, mab-20, hsp-3, sor-1, ced-11, par-1, afd-1, xrn-1, grdn-1, tsg-101, myrf-2, lin-36, ebax-1, nhr-25, C14B9.2, unc-44, spat-3, uggt-1, nsy-1, hmp-1, elc-1, hlb-1, unc-70, dpy-28, chd-3,
ani-1, ten-1, swsn-1, ddr-1, lrch-1, nhl-2, dpy-27, pdi-2, snrp-200, nid-1, ama-1, sid-3, unc-34, syg-2, sec-16A.2, spt-5, toca-1, xpo-1, tub-2, git-1, piki-1, pop-1, vps-50, egl-46, sea-2,
sax-3, F55F10.1, sel-2, set-26, unc-73, cam-1, top-2, lrk-1, dys-1, vab-10, lin-38, crb-1, elks-1, arid-1, csk-1, pezo-1, lin-59, ptp-3, mig-15, unc-51, scc-3, unc-5, cht-1, sop-2, pqn-80
